Organism: Mus musculus
Source: miEAA, miRWalk Organs mature

microRNAs (5):
mmu-miR-15b-5p, mmu-miR-16-5p, mmu-miR-195a-5p, mmu-miR-322-5p, mmu-miR-696

microRNA set: Mitochondria
